Crumpled ear
Homo sapiens, Human Phenotype Ontology gene annotations

Distortion of the course of the normal folds of the ear and the appearance of supernumerary crura and folds.

Identifier: HP:0009901
Parent terms: is a Abnormal pinna morphology

Genes with this phenotype in their diseases (6):
- FBN1 (fibrillin 1): Neonatal Marfan syndrome (ORPHA:284979, frequent)
- FBN2 (fibrillin 2): congenital contractural arachnodactyly (OMIM:121050, 90/119); Congenital contractural arachnodactyly (ORPHA:115, very frequent)
- LONP1 (lon peptidase 1, mitochondrial): CODAS syndrome (OMIM:600373, 8/11); CODAS syndrome (ORPHA:1458, very frequent)
- MESD (mesoderm development LRP chaperone): osteogenesis imperfecta, type 20 (OMIM:618644, 1/5)
- TWIST1 (twist family bHLH transcription factor 1): Sweeney-Cox syndrome (OMIM:617746, 1/2)
- UBAP2L (ubiquitin associated protein 2 like): neurodevelopmental disorder with impaired language, behavioral abnormalities, and dysmorphic facies (OMIM:620494, 2/2)
